Organism: Homo sapiens
Source: Harmonizome dataset GeneRIF Biological Term Annotations
Set type: biological term
Association: gene-biological term associations from literature-supported statements describing functions of genes
Measurement: association by literature curation

Genes (7):
- GSS (glutathione synthetase)
- GH1 (growth hormone 1)
- TRPV1 (transient receptor potential cation channel subfamily V member 1)
- SQSTM1 (sequestosome 1)
- OPLAH (5-oxoprolinase, ATP-hydrolysing)
- CTNS (cystinosin, lysosomal cystine transporter)
- RAB27A (RAB27A, member RAS oncogene family)

Gene set: cystinosis
